regenerating fin
Danio rerio, ZFIN single-gene phenotypes, by affected structure or process

Fin undergoing the process of regeneration.

Identifier: ZFA:0001269
Synonyms: regenerating fins
Parent terms: is a fin
Child terms with annotated genes: blastema (61)
Aspect: zebrafish anatomy

Genes whose perturbation gives this phenotype (11):
- eng (endoglin): (vein increased diameter) eng<mu130/mu130> ZDB-PUB-170523-5; (artery increased area) eng<mu130/mu130> ZDB-PUB-170523-5; (artery increased diameter) eng<mu130/mu130> ZDB-PUB-170523-5; 2 more
- gja1b (gap junction protein alpha 1b): (decreased length) gja1b<b123/b123> (C32) ZDB-PUB-080415-14; (decreased length) C32 + MO2-gja1b ZDB-PUB-080415-14; (decreased length) C32 + MO1-gja1b ZDB-PUB-080415-14
- lof: (increased amount) lof<dt2/+> ZDB-PUB-210918-31
- mmp13a.1 (matrix metallopeptidase 13a, tandem duplicate 1): (decreased size) WT + MO3-mmp13a.1 ZDB-PUB-190906-4
- plxna1b (plexin A1b): (apoptotic process increased occurrence) zf106Tg + MO2-plxna1b ZDB-PUB-160728-27; (epithelial cell apoptotic) zf106Tg + MO2-plxna1b ZDB-PUB-160728-27; (apoptotic process increased occurrence) zf106Tg + MO3-plxna1b ZDB-PUB-160728-27; 1 more
- serpinh1b (serpin peptidase inhibitor, clade H (heat shock protein 47), member 1b): (decreased length) WT + MO1-serpinh1b ZDB-PUB-150624-1; (cell population proliferation decreased occurrence) WT + MO1-serpinh1b ZDB-PUB-150624-1
- unm_t30768: (decreased size) unm_t30768<t30768> (TU) ZDB-PUB-060606-1
- unm_t30769: (decreased size) unm_t30769<t30769> (TU) ZDB-PUB-060606-1
- unm_t30775: (decreased size) unm_t30775<t30775> (TU) ZDB-PUB-060606-1
- unm_t30776: (decreased size) unm_t30776<t30776> (TU) ZDB-PUB-060606-1
- vim (vimentin): (decreased area) AB + CRISPR1-vim ZDB-PUB-180118-5

Further genes annotated to more specific terms (60):
erbb3b fgf20a hspd1 unm_t31200 unm_t31207 unm_t31209 unm_t31210 unm_t31218 unm_t31219 unm_t31220 unm_t31225 unm_t31226 unm_t31227 unm_t31228 unm_t31230 unm_t31232 unm_t31263 unm_t31267 unm_t31269 unm_t31270 unm_t31276 unm_t31278 unm_t31281 unm_t31282 unm_t31283
unm_t31284 unm_t31285 unm_t31317 unm_t31319 unm_t31320 unm_t31321 unm_t31322 unm_t31324 unm_t31325 unm_t31362 unm_t31363 unm_t31364 unm_t31365 unm_t31401 unm_t31402 unm_t31404 unm_t31405 unm_t31407 unm_t31408 unm_t31428 unm_t31429 unm_t31430 unm_t31439 unm_t31478 unm_t31479
unm_t31480 unm_t31483 unm_t31484 unm_t31485 unm_t31486 unm_t31506 unm_t31507 unm_t31508 unm_t31509 unm_t31510
